Organism: Homo sapiens
Source: Harmonizome dataset TISSUES Text-mining Tissue Protein Expression Evidence Scores
Set type: tissue
Association: protein-tissue associations from automated text-mining of biomedical literature
Measurement: association by text-mining

Genes (1093):
PRM1, TNP2, TNP1, PRM2, CREM, H1-6, ODF1, ACR, DDX25, SPAG4, H1-7, SMCP, MSH6, TXNDC2, TSSK2, ACRV1, KIFC1, SPATA18, BRDT, H1-9P, PIWIL1, SPEM1, TUBD1, PAIP2B, DNAJB6,
H4C3, H4C2, H4C1, H4C6, H4C5, H4C4, H4C12, H4C11, H4C9, H4C8, H4C15, H4C14, H4C13, H4C16, AKAP3, AQP7, KLHL10, HSPA2, LDHC, NR6A1, NECTIN2, SHBG, MICAL2, AKAP4, PGK2,
DAZ2, GOPC, GNRH1, HSD3B1, DAZ1, ZMYND15, KLC3, PAIP2, CCIN, ACTR3, ESPN, TEX101, TXNDC8, WBP2NL, CRISP2, TEKT4, PRM3, AR, ADAD1, ZAN, DNAJB13, TSKS, GGNBP1, ODF2, SPAG9,
TESK1, DRC9, CLGN, SPEF2, TSSK6, H2AC20, H2AC18, H2AC19, DPY19L3, AFDN, DNTT, KATNAL1, TUBA1A, IFT122, MEIG1, TTLL10, FSHR, CTTN, SPATC1, MARCHF11, STRBP, CDYL, CDY1B, CYP51A1, HASPIN,
SPAM1, FSIP2, PABPC1, MYO6, CDY2A, CIMAP1A, EPS8, TSPY1, ESR2, DAZL, CDH2, PFN3, CSTF2T, MTFR1, CABS1, UBE2H, TF, TSSK1B, H3-3B, H3-3A, FABP9, PAPOLB, TSSK3, CBX1, PLCZ1,
GAPDHS, SPAG5, DUSP13B, TSACC, ACTRT3, STK31, CBY2, PCDHA3, H3-7, NECTIN1, IPO5, UBE2D2, RSPH1, ZPBP, GGN, YBX2, PRSS42P, GPX4, HMGB2, DSPP, STRA8, TRIM66, TDRD5, PRSS45P, HSPA4,
USP26, BMP8A, UBE2B, PPP1R42, TMEM225, RNF151, SPATA25, ZFY, YES1, DDX19B, PAIP1, CCNA1, SRY, H1-1, PSMA8, CNOT7, PARP2, SPATA12, PRSS37, MTFR2, DAZAP1, H2AX, RBM7, ESR1, CDYL2,
FSCB, AQP8, JAM3, TDRD1, MAEL, NME5, TSPY3, TSPY10, RBMXL2, MARCHF10, RNF4, CLDN11, CST8, GOLGA3, CNTROB, GTF2A2, PGAM4, RIMBP3, GLIPR1L2, INHA, PRND, PLK4, GPX5, MAGEB18, DDX4,
SPATA33, SYCP1, DDX3Y, CEP135, GTF2A1L, NRDC, PIWIL4, PLA2G2C, TCFL5, MIR1244-1, CALM2, CALM1, TDRKH, SPATA20, CALM3, PALLD, SPATA19, OCLN, ADCY10, SYCP3, DNAH9, MNS1, HOOK1, UBE2S, PCSK4,
TBCEL, STYX, RGS22, TPGS1, RBMY1A1, ACTG1, ADCYAP1, EPPIN, TEKT3, UBXN8, KNCN, OAZ3, MAK, CREB3L4, HSFY1, HSFY2, GTF2A1, TDRD6, LIPE, GPX1, SLC10A6, GOLGA6B, GOLGA6A, CFAP91, CBLL2,
SPAG16, PSME4, DDX47, RNF32-DT, UBL4B, RUNX1T1, KPNA6, ZFP37, DKKL1, GLB1, DHH, CSNK2A2, BASP1, PEBP1, RNF17, H2AB1, H2AB2, ACP3, SPATA6, KHDRBS1, LHCGR, MTMR2, H2AC8, H2AC4, LYZL6,
RBM44, PARG, SOX5, CABYR, SMC6, ACTB, GFRA1, REC8, BMP8B, DBT, VCL, PPP1CC, TRIM69, TESK2, ATP8B3, MACROH2A1, LYZL1, RFPL4A, ZNRF4, UBE2A, DDIAS, SUMO1, PDHA2, RNF32, DICER1,
PGK1, TRIM27, ASB17, SORD, HFM1, PSMC3, COA8, PCBP3, WIPF3, KIF3A, SHKBP1, PCNA, STK11IP, CNTLN, CCNB3, H2BC1, ATF7IP2, DUSP15, TDRD9, TXN, GLIPR1L1, FABP12, RGPD5, RGPD6, BAZ1A,
DNALI1, STON1, RXRB, TBP, RBP1, LDHA, ZSCAN12, KRT9, SMC1B, TDRD12, KLHL2, CETN1, GAPDH, UBR7, OSCP1, ODAD2, ARID4B, DCHS2, CLU, H2AC14, H2AC7, H2AC12, H2AJ, RNF8, DDX3X,
RNPEP, MACROH2A2, H2AC17, FANK1, H2AZ2, H2AC11, CELSR3, SUN3, UTP14A, DNAH8, C11orf58, PYGO2, MBD3L1, COX6B2, ATRN, LYZL4, MSH5, DPH3, ANLN, AMN, BAX, USP42, MAP7, OAZ2, UBA1,
SPACA1, MAGEA4, NME8, SUN5, CATSPER1, LRWD1, HSPB9, EPS15, PROX2, MTREX, BSG, CAPZA3, SMC3, CPEB2, MRFAP1, DYRK4, ACTL7A, CYLC2, B4GALT3, ISLR, B4GALT2, EQTN, PRPF19, NAA11, CADM1,
SLC2A8, POU5F1B, TTLL1, CDK16, RAB2A, ZGLP1, NANOS1, CYP19A1, XPO7, H2BC26, H2BC18, SH3GLB2, H2BC9, H2BC5, SPATA17, RFX1, RSPH6A, WBP2, SPACA3, ANK1, PRKAR2B, BBOX1, PPP2R5D, ANKRD37, APPBP2,
PMP2, MBD3L2, GTPBP2, H2BC7, H2BC4, OAZ1, CREB1, CCNB1, SPMAP2, MTM1, CUL3, PENK, KIF3B, STMN1, ADCY2, GTPBP1, PHTF1, NUP62, GSTA2, MOV10L1, C1QBP, CATSPER4, RAPGEF5, ACE, GLIPR1,
SLC2A12, PKD2L2, COG7, SLC25A24, DNM2, RACGAP1, HSF2, UTP3, SF3B2, PPP1R16A, XRCC1, AQP11, SOD2, SMARCE1, UBL4A, GSTA3, SNORA29, GLCCI1, GSTA4, HUWE1, SERPINB6, RANBP1, DPY19L2, RSPH4A, NLRP14,
GSTA1, ZPBP2, DDX6, POU5F1, KITLG, ASF1B, UBE2K, RARA, ACRBP, TRIP11, TOP2B, PRL, H3C13, H3C14, H3C15, BNC1, CTNNB1, JAM2, EPB41L2, TSN, RHOXF1, PCNT, RAB2B, HSF1, RAD21,
CAGE1, MRGBP, SPANXA1, SPANXA2, GPD2, TAF6, TSSK4, GCNT4, TJP1, FSCN1, MSH4, BRD2, POLR3D, TAF10, ASGR2, PFN4, SELENOS, DRC4, TAF3, RHOXF2, RXFP1, ISYNA1, CRAT, KDM4D, GSN,
NGF, ADAM2, MAN2A2, DCTN1, IPO4, ASGR1, CATSPER3, AGAP2, VPS54, RANBP17, ARHGAP20, ANAPC10, CAMK4, SELENBP1, DHDDS, EHD1, USP2, SAGE1, CENPS, NASP, ABCB8, CTSL, ZP3, NPM3, PHKA1,
GPER1, OSBP, NECTIN3, SLBP, SRC, OXCT2, CBX3, H1-2, IL31RA, TGIF2LX, LANCL1, LAMC3, SUFU, GGNBP2, ADAMTS10, MEI1, CASP3, GOLPH3, ALPG, ALPL, ALPP, LCMT2, PABPC4, KLF17, HLA-F,
HCG4P11, NUPR1, LIMK2, PPP1CA, EIF4G1, RNASEH2A, ANKRD17, MTA1, BMF, IGF2R, CAT, TOP1, CST4, DPEP3, UCHL5, SKIC2, SDCCAG8, SPAG8, HIP1, PRKN, PARP1, STARD10, MIF4GD, ARL17B, NBR2,
MCF2L, AGTPBP1, GCNT1, KIF27, COG5, CPLX1, H1-0, HSPA1B, OSBP2, LIMK1, TBCE, MMEL1, CCNY, B4GALT6, GCNT2, GNA13, CETN3, ADCY3, VDAC2, TAF7L, TP53, TAF4, KAT6B, ARHGAP1, SP3,
TDRD7, VEZT, RLN2, SYNE3, CDC25A, SLC16A7, MEA1, TESMIN, SGMS2, FBXO43, ALB, B4GALT1, THOP1, NEK2, MFF, RFX2, CDY1, GDF9, GNA12, CDK18, AKAP11, SPINK2, LYAR, CRISP1, GOLGA2,
GNAT3, USP8, TAF7, ADAMTS16, RAPGEF4, MARVELD2, PRDX4, NAXE, RAN, TEX14, CDK12, FMO5, NR5A2, SCLY, SEPTIN12, OSTF1, MORN2, MPZL2, MTBP, SBF1, TGFB3, LMTK2, STARD6, GDNF, FMO4,
CBS, PTCH2, RPS10, PLB1, ARL3, IGF1, PATZ1, MLH1, DNMT3L, FMO2, EHD4, RBM23, DNMT3A, FST, PLAAT3, HSPD1, SLC26A8, HNRNPA3, ABCB9, KNL1, CSTF2, SYNJ2, FEM1B, LNX1, RXFP2,
DNAJB1, RPL13A, EIF4A3, SMC5, TENT2, SLC39A5, MAP1LC3A, NR2C2, HMGB3, PDHA1, HEMGN, ITGA6, GATA4, CANX, RFX4, RMDN3, IL1A, RAB5A, H1-5, VCX, RNF19A, CDK1, HSPA4L, BLOC1S2, MDC1,
KCNU1, HK1, NEK1, NEXN, ADAM5, CDK19, MYO5A, SEPTIN5, STK4, VCX2, GJA1, CAPZB, CEP55, LRP8, AMH, H3C7, H3C8, H3C4, H3C12, H3C11, CADM4, H3C2, MNX1, SYT6, GLRX3,
INPP5B, VCX3B, PFN2, DUSP22, SPA17, ARID4A, TLN2, HELLS, HIP1R, TGFB1, HSD17B3, WFDC10A, PFN1, TUBA4A, CLDN12, FSIP1, EEA1, TTL, CATSPER2, PRSS21, VCX3A, CCND3, PIP5K1A, INCA1, PACRG,
SSX2IP, ETV5, SCARA5, PFKFB4, SMC2, RBM5, DBI, SPATA16, RAI14, HNRNPDL, ADGRA3, ZP2, XPO1, RESP18, ACOX2, AHSA1, INSL6, NBR1, MAP3K11, H3C6, ACTG2, AKAP1, DMC1, CLPX, PGR,
RNF212, CLINT1, PDHX, PHB1, MARK4, SLC25A37, EDC3, VAMP4, CNGA1, DNMT1, PRNT, KDM4B, DMRT3, CASP9, NXF2B, PRP4K, NXF2, TGIF1, SLC22A20P, FDFT1, KISS1, DYRK1A, FMO1, H3C3, H3C10,
ZBTB16, TLK1, HSD17B6, ISCU, IZUMO1, ZP4, KDM5B, SUN1, MLLT6, CSAG3, CSAG2, CUL4B, H3C1, LY6K, USP9Y, FASLG, GRK4, SPACA4, MSH3, PIP5K1C, LIG3, RBSN, ALG11, BRD3, ADCY4,
CLDN3, SOHLH2, ARFRP1, ALKBH1, PRLR, CEL, KIF5C, FOXJ2, SLC7A2, CLIP1, SLCO6A1, KISS1R, GIT2, HCRTR1, PKNOX2, NOS3, TEKT1, SPANXD, AVEN, CCNK, NOTCH1, ADCY7, UBQLN1, CTNND1, FXR1,
CDC20, DRC5, UIMC1, LDHB, INSL4, NKD1, LYPD4, CCDC39, PATE4, SPESP1, SLC9C1, ATP10D, ADAM20, GNL2, HSPA9, PATE2, POP5, IFI30, USP49, KRT83, SPAG6, ANXA5, CD46, GLIPR2, GNL1,
RAB3A, HERC4, TSPO, CD9, VAPA, WDR20, OR1D2, TES, TEX11, OVGP1, AGPS, ZP1, KSR2, TAC4, RPP30, CD300E, HM13, CD52, NPR1, HLA-DQA1, TAGAP, DCXR, TBPL1, MGAM, MOSPD3,
BEGAIN, PLA2G1B, SEMG1, CTCF, GUCY2C, CCT8, IZUMO1R, CSN1S1, G6PD, ATP10A, NOX5, KCNA7, NAPA, ADAM21, WRNIP1, SPIN1, HSPB3, COPS2, OR5AC2, XPNPEP3, CENPB, RHOD, PHF8, OR1J2, TRO,
PSMA6, PDP2, ASTL, PPP1R7, PPP1R2, FGL1, SUV39H2, ADGRG2, TAC3, SSNA1, SARNP, PARP9, SDCBP, AP1M1, SSRP1, PLCB1, TROAP, CENPA, KALRN, CD79A, ATE1, ZNF77, CCT5, CHMP2A, BCL2L10,
XPNPEP2, CFC1, PDHB, HSPB6, MED25, SMR3B, DDAH1, PRDM9, MIF, CHDH, PAEP, ELP1, KCNK5, FETUB, HSPE1, RAB11B, LMBRD1, PIP, KRT6B, SCN3A, ANXA1, ARSA, HVCN1, CPSF3, ALMS1,
HEXD, MAGI2, OR10A4, HBG1, NT5E, BYSL, SAMD11, CD300LF, MYB, AGL, PRKACA, STMN2, TALDO1, LPAR5, ADH1A, GSTM5, TRIM15, TRIM10, DACT1, MIRLET7E, FMR1, CDSN, SYPL1, DNAI1, CCNI,
AK1, MBOAT2, NPC2, PIKFYVE, HSPB2, ZBTB48, DPPA3, KLK11, PPARGC1B, TDP1, SRPK1, TRIM26, MIRLET7D, DHRS2, TRIP12, CLCN3, CD55, DLAT, DECR1, AKAP5, PTMS, ANOS1, CLNS1A, SAA2, SPAG7,
TPP2, MAN1A1, FADS1, POLD1, RAB43, ARHGDIA, PEG3, RBBP4, CNR1, LEMD3, SPAG11A, PGRMC2, MIR15B, EEF1A1P6, SHMT1, MLPH, MME, TACR3, SPRR1B, ACHE, KRT6A, MLN, ABCA2, CFTR, SNRPN,
NPAS4, PIAS2, CTNNA2, ATP8B1, GFER, GSX2, DNAH5, SPAG11B, FN1, PRSS3, MYBL1, PREP, AKR1B1, PER1, DVL3, GSR, ST13, WIPF2

Gene set: spermatid
One of the haploid cells that are formed by division of the secondary spermatocytes and that differentiate into spermatozoa. (BRENDA Tissue and Enzyme Source Ontology, BTO_0001274)
